GO term: melanocyte migration
Species: Homo sapiens
Database: Gene Ontology annotations
Description: The orderly movement of melanocytes from one site to another, often during the development of a multicellular organism. A melanocyte is a pigment cell derived from the neural crest. It contains melanin-filled pigment granules, which give a brown to black appearance.
Identifier: GO:0097324
Parent terms: is a epithelial cell migration
Aspect: biological process
Evidence codes: IEA electronic annotation; ISS sequence or structural similarity

Genes annotated directly (2):
- KIT (KIT proto-oncogene, receptor tyrosine kinase): involved in, ISS; IEA
- ZEB2 (zinc finger E-box binding homeobox 2): involved in, ISS (occurs in skin epidermis) PMID:24769727
